# PMC7529464-elife-59686-data1.xlsx-KO Up Vs WT q05genes-NDRG1

Organism: Homo sapiens
Source: Enrichr library Rummagene signatures
Set type: gene sets mined from supplementary tables of open-access papers
Resource: https://rummagene.com/

Labelled up (942):
RYBP, RIC1, ARHGEF3, NES, PDLIM5, GPATCH2L, CHD3, MATCAP1, TAX1BP1, SOCS3, IRF2BP2, TNFRSF10D, ENO1, CEMIP, UGGT2, LAMB3, ANKRD37, PLIN2, SLC75A1, CSRNP1, ZFAND5, PDGFB, PHC3, LRP5, CNTNAP3B,
SH3TC1, WAC, FAM8A1, DUSP5, GAPDH, RUNX1, EMP1, SOWAHC, DRAXIN, GPT2, GON4L, TFE3, NPAS2, RELB, EPS8L1, RUNDC3B, KLF6, ELP2, LRRFIP1, RRAGD, TMOD1, QSOX1, SERTAD2, JARID2, HBP1,
ERN1, NR4A2, KIAA2013, FYN, TRIB1, RAC2, FOXD1, KDM4B, CSPG5, ITGB1, FEM1C, MAP3K12, CDC42BPG, MLXIPL, MXI1, YPEL2, ZNF143, CPA4, RET, NOTUM, DENND5A, TRAM2, APP, FOXC1, CADM4,
CCDC88C, SLC45A1, LMAN1, UBE2H, GPR107, NR1D2, SENP7, DGKH, CD40, AREG, CLIP2, SYT1, TTLL3, PELI2, OPTN, SLC16A6, DCBLD1, EGR3, TMCC1, LMO2, RBPJ, VGLL4, ELK3, SULT4A1, TMEM158,
TUBB2A, APOBEC3H, GADD45A, PPP1R15A, FN1, ARRDC4, MSANTD3, SNTB1, ENDOD1, KIAA0040, KRT15, PRRG1, GPR161, SIGLEC6, ENO3, MAP1LC3B, GJB3, SERPING1, TNIK, CEBPG, SERPINB1, IER5L, USP11, SAT1, UGCG,
SLC7A1, UACA, SPHK1, RNF215, FAM89B, S100A10, PFKP, TIAM1, ST3GAL1, HELZ, IL11RA, APOBEC3D, TRIM9, MAFG, CDCP1, WASF2, SH3GLB1, TGFA, HID1, KCNN4, STK39, APOBEC3F, PAQR7, NOL3, LYPD3,
BAZ2B, NPNT, TNFRSF10C, PAN2, ADGRG6, SNX9, CRELD1, PCNX1, CSRP2, BRSK2, GLRX, FOXP1, SLC2A14, BCL3, PPP1R3B, BNIP3, MAOB, NF1, SLCO4A1, PNRC1, LPP, PICALM, ZNF395, KDM7A, UBXN7,
SLC17A9, ASPH, H1-0, PAM, IRS2, RHBDF2, SUN2, MT-ND5, ZC3H6, SEC14L1, ZFYVE28, ZNF503, LOXL2, HK1, PEDS1, MAFK, LPIN1, MYO6, AFF4, STK36, JDP2, CDKN2B, PDE2A, TNFSF12, ACTG1,
SGSM2, TEF, VMP1, IRF3, SLC20A1, GAD1, COL1A1, POFUT2, CCNG2, INPP4B, GABARAPL1, LDHA, ZFP14, ATF3, ASAP2, INSR, IL17RD, TNFSF12-TNFSF13, RSPH3, SLC35E1, MYO1E, ATF4, CCNJL, SYDE1, MT1X,
AMN1, CBX4, STC2, DST, RGL3, RLF, SIPA1L2, CST6, YY1AP1, KDM3A, CXCR4, NDRG4, NKX2-1, SERPINA5, MT-CO1, ITGA2, GPRC5A, HILPDA, WASH2P, EEIG1, FAM107B, EEPD1, LRP10, TMEM65, IFRD1,
RALB, ARHGEF2, SMYD3, ANKRD10, GLG1, CHD2, DENND3, FHL2, TTC3, RUSF1, IGF2BP2, TMTC2, SLC23A2, NR1D1, SLC25A37, GRK5, CHRNB1, SMIM14, BRSK1, TLE6, GTPBP1, TRMT10B, GPR153, PTPRF, RNMT,
ITGA6, CBX7, LGALS1, MZF1, IDH2, SMARCA1, ITGA3, IGFBP3, NEBL, DBP, LAMC1, ADAM19, PABPC1L, NOL4L, WWC2, LPIN3, APOBEC3B, RGS10, PJA2, APOBEC3G, POM121B, PDE9A, ANKZF1, PAPLN, SLC4A7,
WASH3P, PLPP5, IGF2BP3, MYRF, WSB1, COL9A3, DHRS3, DGKD, FAM43A, SLC2A1, ITGB5, ACAP1, KLF10, SLC5A3, CDH1, ALDOA, ERMP1, AHNAK, YEATS2, CHAC1, NGLY1, LRATD2, KIFC2, ELF3, PRKCI,
MAPK8IP3, PSAP, SYT17, MBNL2, THSD4, GDI1, OSBPL10, CLASP1, CCN1, CEP70, ADPRM, ZNF557, KDM5C, ELL, TMC6, MYO1D, TMEM39A, ZNF770, ZNF469, ARHGAP45, MICAL1, PGM2L1, CDKN2D, DEPTOR, ZNF496,
TTC17, PLAUR, TXNRD1, RSF1, CDK19, SEMA7A, BTNL9, HERPUD1, ATP9A, TOP2B, FAM3C, PDK1, COL27A1, PHF21A, TNFRSF10A, PBX3, SYT12, NAMPT, HOXB9, SKIL, GLI2, KIF5C, AK4P3, TBC1D16, ABCA3,
RNF214, ATP1A1, FXYD6P3, CTSB, OPN3, INSIG2, BCAR3, FXYD6, AADAC, BCL6, GAA, TIMP2, SOX4, DUSP2, BTG1, PEDS1-UBE2V1, EEF1AKMT3, ARHGAP29, EPS8, GSE1, EGLN1, AP1G2, CCN2, SRGAP3, FOSB,
ZBTB4, DDIT4, RNF217, CD33, OVOL1, B4GALT6, JUN, OSMR, TMEM44, HIVEP3, KMT5C, ATP6V1C2, IL1RAP, REC8, MAP1LC3B2, KIAA1191, GPC2, EGLN3, POC1B, MTHFD1L, CCDC50, WNT16, SORL1, TNFRSF11A, ZFAND1,
GADD45B, AIP, ONECUT3, CRIP2, KCMF1, TNFAIP8, PGK1, FAM110C, PHF3, DLG4, PLEK2, DUSP6, MYOM1, WASHC1, SCX, TNFRSF12A, ZNF354A, SEC61G, ANKRD12, DIP2A, ERICH2, ZFAND3, SEMA4B, PAG1, SEC63,
STX1A, PIP5KL1, DEGS2, MXD1, CHST15, OSGIN1, YIPF3, FEZ1, PLOD1, ADAM17, AK4, ASAP1, PPP2R5B, PDCD4, TET1, ZKSCAN1, TRIB3, GAB2, BNIP3L, MKNK2, PTAFR, RAB6B, MFHAS1, CD59, UBALD2,
HIP1, C1R, FOSL2, WDFY1, PAQR8, KCNMB4, PTPRU, SERPINB9, COL7A1, NR2F1, FLNA, RPL3, LMTK1, LEMD1, PTMS, MINDY2, ADAM9, NBEA, LRP1, EGR2, MT-ND6, POM121, CIB1, AKAP12, RCOR2,
CRACDL, BAIAP2L1, SEL1L3, HPCAL1, RARA, DRAM2, CFAP251, LAMA5, ATG12, SHB, TRNP1, DYNC1I2, TMEM144, RIMKLA, PARD3, GPI, GJB2, HK2, CDK5RAP3, ABTB1, EGR1, SOX13, MRC2, ALDOC, CLDND1,
CDK10, P4HA1, AHNAK2, GALE, SYTL3, SLC45A3, COL13A1, NFIL3, ST6GALNAC2, KREMEN2, SLC25A36, TOX2, YPEL5, AP2B1, WASH4P, SPRYD7, EPAS1, CTDSP2, ACTR1B, HIPK2, ARFGEF3, SLC38A2, RGS9, LNPK, S100A6,
MAP1B, MNMIP1, CAMK1D, CTTNBP2NL, MAPRE3, ID3, PADI2, MAFF, FANK1, FRK, PTPRH, PCK2, IMMP2L, NARF, HMOX1, ARSK, FBXO46, SERTAD1, ANKRD11, ZNF511, H2BC5, NOP53, SLC1A1, GDF15, DYNC1H1,
CCDC68, ACBD3, CTBS, NUDT14, KLHL24, PIM1, PIM3, LRRC75B, MRPS6, RAB20, FLNB, KAT6B, SH2B3, CDC42EP1, GRB7, IRF2BPL, TESMIN, SLC7A11, FAM216A, PKD1, RBPMS, PRKAA2, CRYL1, CAMK2N1, TMSB10,
ZFYVE1, KIFC3, DUSP4, NTN1, GABARAPL3, SLC29A4, LMO7, VSIR, TMEM263, PDZD7, SCAPER, KDM6B, CAPRIN2, ISG20, GALNT18, RFTN1, ANKRA2, TSC22D3, ZNF292, BFSP1, PPP2R2A, ELFN2, VAPB, OLFM1, LDLR,
TNFRSF1A, FCHSD1, WTIP, POFUT4, PCOLCE2, PLXNA3, TMEM59L, WDR45B, ALDH2, SMURF2, RREB1, USP34, ELL2, SEMA3B, FHL1, CA12, MT2A, TICAM1, POM121C, SHOX2, UTRN, PLOD2, CAPS2, PITPNC1, DDIT3,
GSN, PLEKHG1, CREB5, TMEM42, CD44, PHF10, PFKFB3, RIOK3, CDKN2A, SLC9A7, ERCC5, KMT2C, ARID3A, H6PD, ARL8A, PRSS22, DDIT4L, RETREG3, DOCK3, ZNF865, ARHGEF9, ZBTB25, NFATC4, TMEM39B, SIAH2,
ADM, TTC9, ARTN, STK32C, NGEF, KRT18, MOB3A, FOS, TEX19, HSPG2, WWTR1, EGFR, SHC2, ZNF217, FBXO42, SMAD3, NCOR2, PTPN12, CLDN7, EEF2, MACF1, CORO2A, INPP1, RALGDS, COL6A1,
CD164L2, AFAP1L1, ARG2, ID1, TMCC2, NGFR, BAIAP3, MIDN, MOB3C, PPFIA4, PLK2, EHBP1, AGPAT4, ITGB4, SPINT1, HDAC7, VCAN, GBE1, PLEKHA4, DKK1, RNF24, DEPP1, PFKFB4, AKAP13, TINAGL1,
FGFR1, TMEM74B, CLK3, CNOT6L, WDR54, PXN, TMEM45A, LAMC2, DARS1, WNT6, SPEG, LAT2, AP1S3, PAPSS2, RRAS, ARL5B, FAM227B, F3, SERPINE1, PARD6B, PXDC1, VEGFA, IZUMO4, DYNC2I1, BHLHE40,
IL11, ANO9, CCNI, GJA3, SPRY2, WDR55, DDX50, PHC2, SETDB1, MSL1, ING1, SUN1, CNTNAP3, HBEGF, RAB3A, NEIL1, NAB2, ARRDC3, ABI2, ADSS1, PPP1R13L, TAF1D, TSPAN14, SLC2A3, DNAJB2,
EFR3B, BRWD3, RELA, UXS1, STX16, ITPKA, PDGFC, TMEM8B, GCAT, PAQR5, APLP1, RAB11FIP1, SEC14L2, TFCP2L1, FNBP1, EHBP1L1, MET, HIVEP2, ITGA7, TTC19, ANGPTL4, ERRFI1, KLF12, GOLGA2, TLNRD1,
CAPN12, KRT19, BICDL2, HELZ2, HES1, BMP4, HSD17B1, SPTSSB, SPG7, BTBD2, MAGI1, CFAP97, CASZ1, STAT6, ATP8B3, ERCC1, TMEM59, TRPT1, KLF2, PHLDA1, CEBPB, TSPAN31, EMID1, SNAI1, SCG2,
ID2, PLD3, CNTNAP3C, CACNB3, PRKCSH, GIPR, IER2, KLF4, PDLIM2, TMF1, PDGFA, GDPGP1, RNF145, KCTD11, SESN2, DNTTIP1, MBP, PLEKHO1, IDS, PMAIP1, CDK5R2, PPFIBP1, KBTBD2, ZNF558, TRIM8,
EHD2, PTCHD4, VASP, ZBTB10, MCL1, LAMB2, PRAG1, EIF4A2, SEMA3A, WFDC3, IRX3, IL4R, EIF1, ASNS, CLMN, ZCCHC7, TNIP1, FOSL1, HPCAL4, ESPN, PER1, ING2, PMEPA1, TUBA1A, ZSWIM4,
ATG16L2, PGGHG, MIDEAS, SIRT5, PATJ, TRIB2, MEF2D, NFATC2, AOPEP, ANTXR2, KCNK6, ZMYM2, TIPARP, DUSP1, ANO6, ABCC3, ATP11A, PAQR6, NR4A1, JUNB, KRT13, NLRP1, MIMS1, GAB4, RERE,
ARL4C, MAML2, TNFRSF21, ITPRIP, IL27RA, NAP1L1, CIC, PEAR1, SDC4, KLF7, PNISR, TNFRSF10B, SERPINE2, P4HA2, ROBO3, ENO2, RSBN1, PLEKHA2, SLC6A6, SAFB2, LIMCH1, CREBRF, NOTCH3, DNAJB9, EPS15,
HECA, SSH1, FAM162A, ARHGEF17, UPP1, EPHA2, STK40, TMC8, MPRIP, WASH6P, ZFP36L1, SPNS2, GARIN5A, PANX2, ERO1A, PLK3, RNF213

Study: PMC7529464
